# primary immunodeficiency disease

Organism: Homo sapiens
Source: Rat Genome Database disease ontology annotations
Further genes annotated only to more specific terms: 2812
Evidence codes: EXP inferred from experiment; IAGP association of genotype and phenotype; IDA direct assay; ISO sequence orthology; ISS sequence or structural similarity

An immune system disease that results when one or more essential parts of the immune system is missing or not working properly at birth due to a genetic mutation.

Genes annotated directly (53):
- ADA (adenosine deaminase): ISO PMID:9478961
- ADA2 (adenosine deaminase 2): IAGP from ClinVar PMID:24552284; IAGP from ClinVar PMID:25741868
- AIRE (autoimmune regulator): IAGP from ClinVar PMID:16965330
- ARPC1B (actin related protein 2/3 complex subunit 1B): IAGP from ClinVar PMID:25741868
- BTK (Bruton tyrosine kinase): IAGP from ClinVar PMID:11809909; IAGP from ClinVar PMID:15661032; IAGP from ClinVar PMID:25741868; 1 more
- C1QB (complement C1q B chain): EXP from CTD PMID:2894352
- C3 (complement C3): EXP from CTD PMID:1350678
- C4A (complement C4A (Chido/Rodgers blood group)): EXP from CTD PMID:8473511
- C5 (complement C5): EXP from CTD PMID:7730648
- C8A (complement C8 alpha chain): EXP from CTD PMID:9759902
- C8B (complement C8 beta chain): EXP from CTD PMID:8098723
- C9 (complement C9): EXP from CTD PMID:11359403
- CACNA1C (calcium voltage-gated channel subunit alpha1 C): EXP from CTD PMID:15454078
- CARD9 (caspase recruitment domain family member 9): IAGP from ClinVar PMID:25741868
- CASP8 (caspase 8): IAGP PMID:12353035
- CD36 (CD36 molecule (CD36 blood group)): EXP from CTD PMID:15690042
- CD3E (CD3 epsilon subunit of T-cell receptor complex): EXP from CTD PMID:8490660
- CFD (complement factor D): EXP from CTD PMID:11457876
- CFH (complement factor H): EXP from CTD PMID:14978182
- CSF3R (colony stimulating factor 3 receptor): IAGP from ClinVar PMID:24753537
- CTLA4 (cytotoxic T-lymphocyte associated protein 4): IAGP from ClinVar PMID:25329329; IAGP from ClinVar PMID:25741868
- CXCR4 (C-X-C motif chemokine receptor 4): IAGP from ClinVar PMID:25741868
- DKC1 (dyskerin pseudouridine synthase 1): IAGP from ClinVar PMID:25741868
- DNMT3B (DNA methyltransferase 3 beta): EXP from CTD PMID:17908720
- DOCK8 (dedicator of cytokinesis 8): IAGP from ClinVar PMID:25741868
- EPG5 (ectopic P-granules 5 autophagy tethering factor): EXP from CTD PMID:23222957
- FAS (Fas cell surface death receptor): IAGP from ClinVar PMID:18948840
- FCN3 (ficolin 3): EXP from CTD PMID:19535802
- FOXN1 (forkhead box N1): IAGP PMID:10206641
- G6PC3 (glucose-6-phosphatase catalytic subunit 3): IAGP from ClinVar PMID:25741868
- GIMAP6 (GTPase, IMAP family member 6): IAGP from ClinVar PMID:25741868
- ICOS (inducible T cell costimulator): IAGP from ClinVar PMID:11343122; IAGP from ClinVar PMID:11956294
- IKZF1 (IKAROS family zinc finger 1): IAGP from ClinVar PMID:25741868
- IL2 (interleukin 2): treatment, IDA PMID:3048654
- IRF8 (interferon regulatory factor 8): IAGP from ClinVar PMID:25741868
- KIT (KIT proto-oncogene, receptor tyrosine kinase): ISO PMID:12354381
- KLF2 (KLF transcription factor 2): IAGP from ClinVar
- LEPR (leptin receptor): EXP from CTD PMID:17229951
- LIG1 (DNA ligase 1): IAGP PMID:1351188
- LRBA (LPS responsive beige-like anchor protein): IAGP from ClinVar PMID:25741868
- MAGT1 (magnesium transporter 1): ISS from MouseDO
- NFKB1 (nuclear factor kappa B subunit 1): IAGP from ClinVar PMID:25741868
- NFKB2 (nuclear factor kappa B subunit 2): IAGP from ClinVar PMID:25741868
- PAX1 (paired box 1): IAGP from ClinVar PMID:25741868
- PIK3R1 (phosphoinositide-3-kinase regulatory subunit 1): IAGP from ClinVar PMID:25741868
- RAG1 (recombination activating 1): IAGP from ClinVar PMID:17572155; IAGP from ClinVar PMID:25741868
- RFXANK (regulatory factor X associated ankyrin containing protein): IAGP from ClinVar PMID:25741868
- SKIC3 (SKI3 subunit of superkiller complex): IAGP from ClinVar PMID:16199547; IAGP from ClinVar PMID:20176027
- SMARCAL1 (SNF2 related chromatin remodeling annealing helicase 1): IAGP from ClinVar PMID:11799392
- STAT1 (signal transducer and activator of transcription 1): IAGP from ClinVar PMID:25741868
- STAT3 (signal transducer and activator of transcription 3): IAGP from ClinVar PMID:17676033; IAGP from ClinVar PMID:25741868
- TINF2 (TERF1 interacting nuclear factor 2): IAGP from ClinVar PMID:16199547
- ZAP70 (zeta chain of T cell receptor associated protein kinase 70): EXP from CTD PMID:17767948

Identifier: DOID:612
Synonyms: antibody deficiency syndrome; antibody deficiency syndromes; hypoimmunity; immune deficiency disorder; immunodeficiency syndrome; immunological deficiency syndrome
Parent terms: is a syndrome; is a immune system disease
Child terms with annotated genes: autoinflammatory disease (151); immunodeficiency 113 (1); Schimke immuno-osseous dysplasia (1); lymphoproliferative syndrome (1909); Griscelli syndrome (3); immunodeficiency 80 (1); immunodeficiency 81 (1); immunodeficiency 82 (1); immunodeficiency 84 (1); immunodeficiency 85 (1); immunodeficiency 88 (1); immunodeficiency 89 (1); immunodeficiency 90 (1); immunodeficiency 91 (1); immunodeficiency 92 (1); immunodeficiency 93 (1); immunodeficiency 95 (1); immunodeficiency 96 (1); immunodeficiency 101 (1); immunodeficiency 106 (1); immunodeficiency 107 (1); immunodeficiency 108 (1); immunodeficiency 109 (1); immunodeficiency 114 (1); immunodeficiency 118 (1); immunodeficiency 127 (2); immunodeficiency 133 (1); immunodeficiency 132B (1); immunodeficiency 132A (1); immunodeficiency 131 (1); autoinflammation, antibody deficiency, and immune dysregulation syndrome (1); immunodeficiency, developmental delay, and hypohomocysteinemia (1); sideroblastic anemia with B-cell immunodeficiency, periodic fevers, and developmental delay (1); NK cell deficiency (1); T cell and NK cell immunodeficiency (7); limbic encephalitis (1); polymyositis (46); ectodermal dysplasia and immune deficiency (2); autoimmune interstitial lung, joint, and kidney disease (2); immunodeficiency-centromeric instability-facial anomalies syndrome (5); Fanconi-like syndrome (2); Riddle syndrome (1); immunodeficiency 38 (1); immunodeficiency 42 (1); immunodeficiency 20 (1); immunodeficiency 31B (1); immunodeficiency 31A (1); immunodeficiency 31C (3); immunodeficiency 21 (1); immunodeficiency 29 (1); immunodeficiency 57 (1); immunodeficiency 27A (3); immunodeficiency 27B (1); combined immunodeficiency (109); dendritic cell deficiency (1); immunodeficiency 39 (1); immunodeficiency 18 (1); immunodeficiency 44 (1); immunodeficiency 65 (1); immunodeficiency 43 (1)
